Disease: common variable immunodeficiency 3
Species: Homo sapiens
Database: Alliance of Genome Resources disease annotations
Description: A common variable immunodeficiency that has material basis in homozygous or compound heterozygous mutation in the CD19 gene on chromosome 16p11.2.
Identifier: DOID:0081146
Synonyms: ANTIBODY DEFICIENCY DUE TO CD19 DEFECT; CD19-RELATED CONDITION; CVID3
Parent terms: is a autosomal recessive disease; is a common variable immunodeficiency
Evidence codes: IAGP association of genotype and phenotype

Associated genes (1):
- CD19 (CD19 molecule): implicated, IAGP
